Organism: Homo sapiens
Source: Harmonizome dataset CCLE Cell Line Gene Mutation Profiles
Set type: cell line
Association: gene-cell line associations by mutation of gene in cell line
Measurement: gene mutation by hybrid capture sequencing

Genes (639):
AAK1, ABCA3, ABCC3, ABL2, ACACA, ACACB, ACVR1B, ACVR2A, ACVR2B, ADAM12, ADAM28, ADAMTS18, ADAMTS19, ADAMTS2, ADAMTSL3, ADGRB3, ADGRG4, AFF1, AFF3, AGAP2, AKAP12, AKAP6, AKAP9, ALPK1, ALPK2,
ALPK3, ALS2, AMER1, AMHR2, ANAPC5, APBB1IP, APC, AR, ARFGEF1, ARHGEF10, ARHGEF12, ARHGEF7, ASTN1, ATM, ATP10A, ATP13A5, ATP8B1, ATR, ATRX, AURKA, AURKC, AXIN1, AXL, BAP1, BCL2L11,
BCL9, BCR, BICRA, BIRC3, BIRC6, BLNK, BMF, BMP2K, BMPR2, BMX, BRCA1, BRCA2, BRD3, BRD4, BRDT, BUB1, CACNA1F, CAMK1, CAMK4, CAMKV, CARD9, CARS1, CASP1, CASP10, CASP8,
CBL, CCDC170, CCNA1, CCNB1, CCND2, CCR6, CDC25A, CDC42BPG, CDC73, CDH11, CDH3, CDK1, CDK11B, CDK20, CDK5, CDK8, CDK9, CDKL1, CDKL3, CDKL5, CHD1, CHD5, CHD8, CHD9, CHEK1,
CHEK2, CIC, CIT, CLK2, CLK4, CLPTM1L, CLTC, CLTCL1, CNTN1, CNTN6, CNTRL, COL14A1, COL18A1, COL3A1, COQ8A, CPAMD8, CREBBP, CRTC1, CSF3R, CSK, CSMD3, CSNK1D, CSNK1E, CSNK1G2, CSPG4,
CTBP2, CTLA4, CTNNA2, CUBN, CXCR4, CYB5R4, CYFIP1, CYLD, CYP1A2, CYP1B1, CYP27B1, CYP3A4, DACH1, DAPK1, DAXX, DBN1, DCLK1, DDIT3, DDR1, DDR2, DDX10, DDX6, DEK, DGKB, DICER1,
DLL4, DNAH8, DNMT3B, DOCK3, DPYD, DST, DYRK1A, DYRK4, ECM1, EDNRA, EGF, EHBP1, EIF3H, EIF4A1, EIF4B, EIF4E, EIF4G1, EML4, EP300, EPHA1, EPHA10, EPHA2, EPHA4, EPHA5, EPHA6,
EPHA8, EPHB2, EPS15, ERBB3, ERBB4, ERC1, ERCC2, ERCC4, ERCC5, ERCC6, ERN2, ESR2, ETV1, ETV5, EWSR1, EXT1, F8, FANCD2, FANCE, FANCI, FANCM, FASN, FBN1, FBN2, FCGR2B,
FER, FFAR2, FGFR1, FGFR2, FGFR3, FGFR4, FLI1, FLNB, FLNC, FLT4, FMN2, FN1, FNBP1, FOXE1, FOXP1, FURIN, FYN, FZD1, GAB1, GAS7, GCNT2, GLG1, GLI1, GLI2, GLYAT,
GNAS, GPC3, GRIA3, GRIN2B, GSK3A, GTSE1, GUCY2C, GUCY2D, HDAC4, HDAC6, HDAC8, HECW1, HERC2, HGF, HIF1A, HIPK2, HNF1A, HNRNPA2B1, HORMAD1, HOXC13, HOXD13, IDH1, IGF1R, IGFBP5, IKBKE,
IKZF3, IL1A, IL6ST, ILK, INSR, INSRR, IRF4, IRS1, ISG15, ITGA10, ITGA5, ITGAV, ITGB8, ITIH6, ITK, ITPR1, ITPR2, JAK2, JAK3, JARID2, KAT6A, KAT6B, KAT7, KIAA1549, KIT,
KLK3, KLK7, KMT2A, KMT2C, KNL1, KRAS, KSR2, LAMA1, LATS1, LATS2, LETM2, LGR5, LIFR, LMNA, LMNB2, LRGUK, LRP1, LRP1B, LRP2, LRP6, LRRK1, LRRK2, LTBR, LTK, LZTR1,
MAF, MAMDC4, MAML2, MAML3, MAP2K4, MAP2K7, MAP3K1, MAP3K13, MAP3K14, MAP3K19, MAP3K21, MAP3K4, MAP3K5, MAP3K8, MAP3K9, MAP4K3, MAP4K4, MAPK11, MAPK9, MAPKAPK3, MAPKAPK5, MAPKBP1, MARK1, MCF2, MCM3AP,
MCM3AP-AS1, MDM4, MECOM, MEF2A, MELK, MEN1, MET, MINK1, MLH1, MLLT10, MLLT3, MMP2, MN1, MOK, MSH3, MSH5, MSH6, MST1R, MTCL1, MTMR11, MUSK, MYD88, MYH1, MYH10, MYH11,
MYH9, MYLK, MYLK4, MYO18B, MYO3A, MYT1, NACA, NAV3, NBN, NCAM1, NCOA2, NEK1, NEK10, NEK11, NEK2, NEK3, NEK4, NEK5, NEXMIF, NF1, NF2, NFATC1, NFKBIA, NIN, NIPBL,
NLRP1, NLRP10, NLRP3, NOS2, NOTCH2, NOTCH3, NOVA1, NPM1, NPR1, NPR2, NPRL2, NR1H2, NR2F1, NR4A3, NRBP1, NSD2, NSD3, NTRK1, NTRK3, NUAK1, NUAK2, NUMA1, NUP153, NUP210, NUP98,
OBSCN, OR2L13, ORMDL3, OSR1, PAK3, PALB2, PARP1, PATZ1, PAX3, PAX5, PAX7, PAXIP1, PCDH15, PCM1, PDCD11, PDE4DIP, PDGFB, PDGFRA, PDIK1L, PDPK1, PDZRN4, PER1, PGR, PHF3, PHKG2,
PI4K2A, PI4KA, PI4KB, PICALM, PIGU, PIK3C2A, PIK3C2B, PIK3C2G, PIK3CA, PIK3CB, PIK3R1, PIKFYVE, PIM1, PIM3, PIP5K1B, PKHD1, PKN1, PLCG2, PLD1, PLK2, PML, PORCN, POU5F1B, PPARG, PPARGC1A,
PPM1E, PPP3CB, PPP3R1, PPP3R2, PREX2, PRG4, PRKAA2, PRKAR1A, PRKCB, PRKCD, PRKCE, PRKCQ, PRKCZ, PRKD3, PRKG1, PRKG2, PRRX1, PSEN2, PSIP1, PTPRD, PTPRT, PTPRU, PXDN, PXK, RABEP1,
RAD21, RAD51B, RAG1, RALGDS, RANBP9, RAPGEF2, RASA1, RASGRF1, RASGRF2, RBBP8, RBL1, RECQL4, RET, RFC4, RGL1, RHEB, RHOH, RIF1, RIMS2, RIOK2, RIOK3, RIPK2, RIPK4, RNF130, ROBO1,
ROBO2, ROCK1, ROR1, ROR2, RPL22, RPN1, RPS6KA3, RPS6KA4, RPS6KA5, RPS6KC1, RSKR, RUNX1T1, SACS, SCARA5, SCD5, SCRIB, SCYL3, SEPTIN5, SEPTIN9, SGK1, SGK2, SGK3, SHC1, SIK2, SIK3,
SKP2, SLC22A15, SLC60A1, SMARCA4, SMC2, SMG1, SMURF2, SNX19, SORL1, SOST, SOX10, SP1, SPEG, SRSF3, SS18, STAC2, STAR, STARD3, STAT1, STAT5A, STAT5B, STIL, STK10, STK31, STK32A,
STK32C, STK39, STK4, STRADA, SULF1, SULF2, SUZ12, SYK, TAB1, TACC3, TAF1L, TAL2, TBCK, TBK1, TCEA1, TCERG1L, TCF3, TCL6, TEC, TEK, TET1, TEX14, TFDP1, TFEB, TG,
TGFB1, TGFB3, TGFBR2, TGS1, THBS3, THRAP3, TIE1, TLE1, TLK1, TLN1, TLR3, TLR9, TMPO, TNFAIP3, TNFSF10, TNFSF11, TNIK, TNK2, TNKS2, TNN, TOP1, TOX, TP53, TP53BP1, TP63,
TPM3, TPR, TRAF6, TRIM33, TRIM67, TRPM6, TRPM7, TRPS1, TRRAP, TSSK1B, TSSK2, TSSK3, TSSK4, TTL, TTN, TWF1, TWF2, TXK, UBE3B, UNC13C, UNC79, VAV1, VDAC1, VEGFA, VEGFC,
VPS13B, VRK2, VRK3, WBP4, WEE2, WNK1, XPA, XPO5, ZFYVE9, ZMYM2, ZNF217, ZNF384, ZNF521, ZNF608

Set: HCT15
